galactosyltransferase activity (GO:0008378)
Homo sapiens, miEAA, GO Annotations indirect mature

microRNAs (219):
hsa-miR-1-3p, hsa-miR-106a-3p, hsa-miR-1207-5p, hsa-miR-122-5p, hsa-miR-1225-3p, hsa-miR-1233-3p, hsa-miR-1237-3p, hsa-miR-124-3p, hsa-miR-1247-3p, hsa-miR-1248, hsa-miR-125a-3p, hsa-miR-125a-5p, hsa-miR-125b-5p, hsa-miR-1265, hsa-miR-1271-3p, hsa-miR-128-3p, hsa-miR-1301-3p, hsa-miR-1304-5p, hsa-miR-1343-5p, hsa-miR-139-3p, hsa-miR-148a-3p, hsa-miR-148b-3p, hsa-miR-152-3p, hsa-miR-155-5p, hsa-miR-1587,
hsa-miR-15a-5p, hsa-miR-15b-5p, hsa-miR-16-5p, hsa-miR-1825, hsa-miR-1827, hsa-miR-185-5p, hsa-miR-18a-5p, hsa-miR-1909-3p, hsa-miR-190a-3p, hsa-miR-1910-3p, hsa-miR-192-5p, hsa-miR-193b-3p, hsa-miR-195-5p, hsa-miR-19a-3p, hsa-miR-19b-3p, hsa-miR-204-3p, hsa-miR-205-5p, hsa-miR-20a-5p, hsa-miR-215-5p, hsa-miR-221-3p, hsa-miR-2278, hsa-miR-2355-3p, hsa-miR-2467-3p, hsa-miR-25-3p, hsa-miR-296-3p,
hsa-miR-296-5p, hsa-miR-298, hsa-miR-299-3p, hsa-miR-29b-3p, hsa-miR-3064-5p, hsa-miR-30a-5p, hsa-miR-30b-5p, hsa-miR-30c-5p, hsa-miR-30d-5p, hsa-miR-30e-5p, hsa-miR-3125, hsa-miR-3145-5p, hsa-miR-3147, hsa-miR-3150a-3p, hsa-miR-3151-5p, hsa-miR-3173-3p, hsa-miR-3175, hsa-miR-3183, hsa-miR-3189-3p, hsa-miR-3192-5p, hsa-miR-32-5p, hsa-miR-326, hsa-miR-329-3p, hsa-miR-330-5p, hsa-miR-335-5p,
hsa-miR-339-5p, hsa-miR-34a-5p, hsa-miR-361-3p, hsa-miR-3612, hsa-miR-3614-5p, hsa-miR-3617-5p, hsa-miR-362-3p, hsa-miR-3620-5p, hsa-miR-363-3p, hsa-miR-3665, hsa-miR-3667-3p, hsa-miR-367-3p, hsa-miR-377-5p, hsa-miR-380-5p, hsa-miR-382-5p, hsa-miR-3909, hsa-miR-3914, hsa-miR-3916, hsa-miR-3941, hsa-miR-3978, hsa-miR-4257, hsa-miR-4259, hsa-miR-4279, hsa-miR-4306, hsa-miR-4312,
hsa-miR-4314, hsa-miR-4421, hsa-miR-4447, hsa-miR-4472, hsa-miR-4476, hsa-miR-4490, hsa-miR-4495, hsa-miR-4511, hsa-miR-4524b-3p, hsa-miR-4533, hsa-miR-4537, hsa-miR-4635, hsa-miR-4641, hsa-miR-4644, hsa-miR-4646-5p, hsa-miR-4649-3p, hsa-miR-4668-5p, hsa-miR-4674, hsa-miR-4684-3p, hsa-miR-4684-5p, hsa-miR-4687-3p, hsa-miR-4712-3p, hsa-miR-4722-5p, hsa-miR-4723-3p, hsa-miR-4726-3p,
hsa-miR-4763-3p, hsa-miR-4764-5p, hsa-miR-4768-3p, hsa-miR-4779, hsa-miR-4789-3p, hsa-miR-4789-5p, hsa-miR-483-3p, hsa-miR-484, hsa-miR-491-5p, hsa-miR-495-3p, hsa-miR-495-5p, hsa-miR-500a-3p, hsa-miR-5011-5p, hsa-miR-502-3p, hsa-miR-503-5p, hsa-miR-5186, hsa-miR-518a-5p, hsa-miR-5193, hsa-miR-5195-5p, hsa-miR-519d-5p, hsa-miR-527, hsa-miR-548aw, hsa-miR-548c-3p, hsa-miR-550a-3-5p, hsa-miR-550a-5p,
hsa-miR-550b-2-5p, hsa-miR-551b-5p, hsa-miR-561-5p, hsa-miR-563, hsa-miR-5688, hsa-miR-5699-3p, hsa-miR-582-3p, hsa-miR-583, hsa-miR-593-3p, hsa-miR-598-3p, hsa-miR-603, hsa-miR-6086, hsa-miR-619-5p, hsa-miR-635, hsa-miR-641, hsa-miR-650, hsa-miR-6500-3p, hsa-miR-6504-5p, hsa-miR-6506-5p, hsa-miR-6511a-5p, hsa-miR-657, hsa-miR-6722-3p, hsa-miR-6724-5p, hsa-miR-6731-5p, hsa-miR-6734-3p,
hsa-miR-6742-5p, hsa-miR-676-3p, hsa-miR-6763-5p, hsa-miR-6765-5p, hsa-miR-6769b-3p, hsa-miR-6773-5p, hsa-miR-6774-5p, hsa-miR-6796-5p, hsa-miR-6808-5p, hsa-miR-6817-3p, hsa-miR-6818-3p, hsa-miR-6825-5p, hsa-miR-6830-5p, hsa-miR-6845-3p, hsa-miR-6852-3p, hsa-miR-6859-5p, hsa-miR-6868-3p, hsa-miR-6876-5p, hsa-miR-6881-5p, hsa-miR-6888-5p, hsa-miR-6889-3p, hsa-miR-6891-5p, hsa-miR-6893-5p, hsa-miR-6895-3p, hsa-miR-6895-5p,
hsa-miR-7-1-3p, hsa-miR-7-2-3p, hsa-miR-7111-3p, hsa-miR-7160-5p, hsa-miR-766-5p, hsa-miR-767-5p, hsa-miR-7844-5p, hsa-miR-7974, hsa-miR-7977, hsa-miR-8085, hsa-miR-8485, hsa-miR-873-3p, hsa-miR-9-3p, hsa-miR-92a-3p, hsa-miR-92b-3p, hsa-miR-939-5p, hsa-miR-940, hsa-miR-96-5p, hsa-miR-98-5p
